Signature: lung cancer
Species: Homo sapiens
Database: PTMsigDB
Category: disease-associated sites curated by PhosphoSitePlus

Proteins with sites that go up (37):
- MCM7 (minichromosome maintenance complex component 7): Y600 up; PMID 23764002
- CDCA8 (cell division cycle associated 8): S275 up; T278 up; PMID 17483322
- SP1 (Sp1 transcription factor): T739 up; PMID 22266860
- TERT (telomerase reverse transcriptase): T249 up; PMID 35094384
- ACLY (ATP citrate lyase): K546-ac up; K540-ac up; K554-ac up
- HOXB9 (homeobox B9): K27-ac up
- KRT17 (keratin 17): S24 up; S39 up; S13 up; S32 up; PMID 35116305
- EP300 (EP300 lysine acetyltransferase): S1038 up; S2039 up; PMID 24530506
- UGDH (UDP-glucose 6-dehydrogenase): Y473 up; PMID 31243371
- NGEF (neuronal guanine nucleotide exchange factor): S18 up; S16 up; PMID 34711817
- XIAP (X-linked inhibitor of apoptosis): S87 up; PMID 23749209
- EZH2 (enhancer of zeste 2 polycomb repressive complex 2 subunit): T487 up; PMID 34381492
- STAT3 (signal transducer and activator of transcription 3): Y705 up; PMID 34543857
- RELA (RELA proto-oncogene, NF-kB subunit): K221-ac up; K218-ac up; K310-ac up
- H2AX (H2A.X variant histone): K134-m2 up
- RASSF1 (Ras association domain family member 1): S203 up; PMID 19276349
- HSF1 (heat shock transcription factor 1): S303 up; S307 up; PMID 34239690
- HMGA1 (high mobility group AT-hook 1): S99 up; PMID 29038488
- SMARCA4 (SWI/SNF related BAF chromatin remodeling complex subunit ATPase 4): S695 up; S1417 up; PMID 34675941
- BCL9 (BCL9 transcription coactivator): T172 up; PMID 30217955
- PDHA1 (pyruvate dehydrogenase E1 subunit alpha 1): S314 up; S295 up; PMID 33022274
- PTPN12 (protein tyrosine phosphatase non-receptor type 12): S571 up; PMID 21876001
- WT1 (WT1 transcription factor): S63 up; S67 up; PMID 33184107
- SOD1 (superoxide dismutase 1): K71-ac up
- TP53 (tumor protein p53): K382-ac up
- HELLS (helicase, lymphoid specific): S503 up; PMID 32994405
- PDK1 (pyruvate dehydrogenase kinase 1): T338 up; PMID 31578148
- MSH6 (mutS homolog 6): S227 up; PMID 34941572
- NUCLEOLIN (nucleolin multifunctional protein): T641 up
- LYN (LYN proto-oncogene, Src family tyrosine kinase): Y32 up; PMID 23764002
- SND1 (staphylococcal nuclease and tudor domain containing 1): S426 up; PMID 32645525
- PGK1 (phosphoglycerate kinase 1): S203 up; PMID 31578148
- STMN2 (stathmin 2): S50 up; PMID 23893240
- IRS2 (insulin receptor substrate 2): S1100 up; PMID 25297629
- TRIP10 (thyroid hormone receptor interactor 10): T225 up; PMID 31319138
- MAP4K4 (mitogen-activated protein kinase kinase kinase kinase 4): T187 up; PMID 12612079
- CASP8 (caspase 8): Y380 up; PMID 34367939

Proteins with sites that go down (5):
- H2BC3 (H2B clustered histone 3): K120-ub down
- PTK2 (protein tyrosine kinase 2): Y397 down; PMID 21876001
- SECISBP2L (SECIS binding protein 2 like): T573 down; PMID 31314582
- RIPOR1 (RHO family interacting cell polarization regulator 1): S351 down; PMID 35201499
- YAP1 (Yes1 associated transcriptional regulator): S127 down; PMID 21060948

Proteins with sites that go both ways (2):
- ZNF322 (zinc finger protein 322): S224 up; S391 down; PMID 31399647, 28581525
- P68431: K79-m3 up; K4-m3 down; K9-me up
